# cellular response to corticosterone stimulus (GO:0071386)

Organism: Rattus norvegicus
Source: miEAA, GO Annotations indirect mature

microRNAs (2):
- rno-miR-212-3p
- rno-miR-132-3p
